Highly expressed in Smooth muscle cell bladder
Rattus norvegicus, miEAA, Cellular miRNAome Highly expressed mature

microRNAs (9):
rno-miR-127-3p, rno-miR-21-5p, rno-miR-191a-5p, rno-miR-22-3p, rno-let-7f-5p, rno-miR-27a-3p, rno-miR-143-3p, rno-miR-100-5p, rno-let-7c-5p
